Disease: retinitis pigmentosa 88
Species: Rattus norvegicus
Database: Alliance of Genome Resources disease annotations
Description: A retinitis pigmentosa characterized by night blindness and constriction of peripheral visual fields, with mildly reduced visual acuity that has material basis in homozygous or compound heterozygous mutation in the RP1L1 gene on chromosome 8p23.1.
Identifier: DOID:0112145
Synonyms: RP88
Parent terms: is a autosomal recessive disease; is a retinitis pigmentosa
Evidence codes: IEA electronic annotation

Associated genes (1):
- Rp1l1 (RP1 like 1): implicated via orthology, IEA based on RP1L1 (Hsa)
